# NONMMUG033050

Organism: Mus musculus
Source: miEAA, NPInter precursor

microRNAs (3):
mmu-mir-148a, mmu-mir-148b, mmu-mir-152
